# PROX1 (prospero homeobox 1)

Organism: Homo sapiens
Source: TransmiR v3, ChIP-seq

Level 1: binding at a predicted promoter (144):
- hsa-let-7a-1
- hsa-let-7a-2
- hsa-let-7d
- hsa-let-7f-1
- hsa-mir-100
- hsa-mir-101-2
- hsa-mir-10396a
- hsa-mir-10396b
- hsa-mir-10398
- hsa-mir-10401
- hsa-mir-10526
- hsa-mir-107
- hsa-mir-12118
- hsa-mir-12128
- hsa-mir-12136
- hsa-mir-1227
- hsa-mir-1228
- hsa-mir-1243
- hsa-mir-1257
- hsa-mir-125b-1
- hsa-mir-126
- hsa-mir-1284
- hsa-mir-1293
- hsa-mir-1302-10
- hsa-mir-1302-2
- hsa-mir-1302-3
- hsa-mir-140
- hsa-mir-146a
- hsa-mir-153-2
- hsa-mir-1827
- hsa-mir-194-1
- hsa-mir-215
- hsa-mir-3132
- hsa-mir-3139
- hsa-mir-3142
- hsa-mir-3145
- hsa-mir-3148
- hsa-mir-3150b
- hsa-mir-3159
- hsa-mir-3163
- hsa-mir-3178
- hsa-mir-3188
- hsa-mir-3197
- hsa-mir-326
- hsa-mir-3605
- hsa-mir-3622b
- hsa-mir-3648-1
- hsa-mir-3648-2
- hsa-mir-3649
- hsa-mir-3664
- hsa-mir-3680-2
- hsa-mir-3684
- hsa-mir-3922
- hsa-mir-3934
- hsa-mir-4315-2
- hsa-mir-4317
- hsa-mir-4437
- hsa-mir-4468
- hsa-mir-4477a
- hsa-mir-4479
- hsa-mir-4505
- hsa-mir-4526
- hsa-mir-4530
- hsa-mir-4672
- hsa-mir-4678
- hsa-mir-4696
- hsa-mir-4708
- hsa-mir-4726
- hsa-mir-4728
- hsa-mir-4734
- hsa-mir-4758
- hsa-mir-4761
- hsa-mir-484
- hsa-mir-4999
- hsa-mir-5093
- hsa-mir-5187
- hsa-mir-5190
- hsa-mir-5192
- hsa-mir-5197
- hsa-mir-548s
- hsa-mir-548v
- hsa-mir-549a
- hsa-mir-554
- hsa-mir-5589
- hsa-mir-562
- hsa-mir-567
- hsa-mir-5690
- hsa-mir-5707
- hsa-mir-580
- hsa-mir-582
- hsa-mir-584
- hsa-mir-595
- hsa-mir-603
- hsa-mir-606
- hsa-mir-6072
- hsa-mir-6074
- hsa-mir-608
- hsa-mir-612
- hsa-mir-621
- hsa-mir-629
- hsa-mir-639
- hsa-mir-6505
- hsa-mir-6506
- hsa-mir-6513
- hsa-mir-661
- hsa-mir-6715a
- hsa-mir-6717
- hsa-mir-6724-1
- hsa-mir-6724-2
- hsa-mir-6724-3
- hsa-mir-6724-4
- hsa-mir-6730
- hsa-mir-6744
- hsa-mir-6745
- hsa-mir-6747
- hsa-mir-6753
- hsa-mir-6762
- hsa-mir-6772
- hsa-mir-6775
- hsa-mir-6785
- hsa-mir-6787
- hsa-mir-6789
- hsa-mir-6797
- hsa-mir-6813
- hsa-mir-6814
- hsa-mir-6842
- hsa-mir-6845
- hsa-mir-6853
- hsa-mir-6859-2
- hsa-mir-6867
- hsa-mir-6868
- hsa-mir-6883
- hsa-mir-6886
- hsa-mir-6889
- hsa-mir-7161
- hsa-mir-7704
- hsa-mir-7973-1
- hsa-mir-7973-2
- hsa-mir-8059
- hsa-mir-8082
- hsa-mir-885
- hsa-mir-9718
- hsa-mir-9898
- hsa-mir-9986

Level 2: binding at a promoter supported by high-throughput data (30):
- hsa-mir-6872
- hsa-mir-21
- hsa-mir-4435-2
- hsa-mir-5047
- hsa-mir-552
- hsa-mir-548o-2
- hsa-mir-7703
- hsa-mir-3196
- hsa-mir-1302-11
- hsa-mir-6874
- hsa-mir-933
- hsa-mir-4458
- hsa-mir-4434
- hsa-mir-4451
- hsa-mir-1302-4
- hsa-mir-4485
- hsa-mir-3653
- hsa-mir-6859-1
- hsa-mir-1254-1
- hsa-mir-1303
- hsa-mir-6859-3
- hsa-mir-4300
- hsa-mir-1278
- hsa-mir-33a
- hsa-mir-6892
- hsa-mir-3064
- hsa-mir-6125
- hsa-mir-4506
- hsa-mir-548aw
- hsa-mir-6776
